# Eye infection, viral

Organism: Homo sapiens
Source: Enrichr library PheWeb 2019
Set type: genes mapped to variants associated with a trait
Resource: http://pheweb.sph.umich.edu/

Genes (27):
ALKAL1, BPGM, CFAP61, CYYR1, FNDC3B, GRM7, GYPC, IGF2R, KIF2A, KIRREL3, LINC01558, MEIS2, MIR3667HG, MLF2, MOSMO, NPBWR1, PLCL1, PLXNA4, RARB, RB1CC1, RBM19, SKOR2, SLC37A3, SMAD2, TNRC6C,
UTS2, ZEB1
